hsa-miR-4468
Homo sapiens, Harmonizome dataset TargetScan Predicted Nonconserved microRNA Targets

Link: http://www.targetscan.org/cgi-bin/targetscan/vert_70/targetscan.cgi?mirg=hsa-miR-4468
Set type: microRNA
Association: target gene-microRNA associations predicted using nonconserved miRNA seed sequences
Measurement: association by computational motif search

Genes (531):
SLC26A6 FMN2 ZNF614 REG4 POMP TMEM230 DHX36 ANKDD1A ZNF571 JAK2 PDE12 DEFA1B SDCCAG8 TXNDC9 ZNF273 DEFA1 DEFA3 JRKL C5orf63 ZNF92 PTPRR ADH1A ZNF85 BUB1 ACADL
BDKRB2 CRYBA1 KRTAP9-8 CEACAM4 NMT1 KRTAP9-2 EVI2B GABRP BEND2 KRABD5 KRTAP9-4 ADPRM GNAI3 MRPS30 SIRPB1 DCLK1 ZMAT1 PLEKHM3 RBMXL2 KIF21A HS3ST2 MAOA ACAD9 N4BP1 LRP2BP
CRYBB3 NUDT21 TPGS2 HPSE2 SLC71A2 KRTAP9-9 RASSF2 HHAT CAPZA1 KIF11 IGDCC3 NRIP1 SRSF5 BZW2 RS1 PCDH11Y PCDH11X NARS1 CKMT1B SLAMF7 CKMT1A MYO19 GABBR1 MLX WDR36
PLEKHG2 CYYR1 STK25 CHMP3 SGCA CCDC152 CARINH ITIH6 PSMF1 RAC2 CLCN4 MYH7 LPCAT2 TPRG1L GAS2L2 EFS CWF19L2 FAM228B PXDC1 KRTAP7-1 TMEM59 SLC49A4 PKLR AMPD2 PRDM4
PLXDC1 ROBO2 SLC39A9 RNF103-CHMP3 SLC38A1 DNASE1L2 KIAA0040 PCLO CCN2 PLPP5 ZNF329 CAMKV CD28 ZC3H6 TMEM140 GPANK1 LSM4 CHST3 SLC44A2 KHNYN ZC2HC1A CDH1 CD1D QPRT FAM174B
CYP2J2 JPH1 ISM1 SPAG6 IL18BP NAPA CYLD ZNF778 UQCC6 USP51 SET C1QTNF2 PDE3B PASD1 ZNF431 TCHHL1 ADH1C NF1 FIBP GPKOW UBA5 HS6ST2 NUP98 CLEC4M SH2D4A
MOBP THNSL1 ADAM15 NATD1 CD5 IL11RA TM7SF3 PRH2 TNFAIP1 SH3PXD2B TMED3 PPL S1PR2 CRIM1 DHRS4L1 PINK1 DUSP16 DHRS4 VPS18 NCS1 TCF7L1 NBN AOPEP HROB ELAPOR1
CLEC2L DKC1 CCDC190 KLRG2 GLB1L3 DAPP1 RARRES1 CLSTN2 LINC02902 CCHCR1 OTULIN RNF5 RUNDC3A SERPINB2 SEPHS1 CCND3 STX6 ADCY2 ZNF708 SLITRK2 SYNCRIP LATS2 TCAIM PAX9 FUCA1
CASS4 SOWAHA EXOG DSC3 KRT39 IVD FCRL5 POPDC1 UTY CPB2 HLA-DPB1 MROH6 IMPA1 CFAP58 DOC2A SLC22A7 SLA SEPTIN6 PPP1R3B PPM1E CDK19 EEPD1 CHSY1 WSCD2 ADGRF2P
LARP4B TNS3 DYNLT3 MCM10 TTLL10 PADI4 MAN1A1 TSBP1 CD93 EARS2 SERPINB8 STAG3L4 SMC3 CD74 CKAP5 RNASEK SIGLEC8 BRINP2 SIGIRR TRAM1L1 MAP2K3 ARHGEF11 ARSD SYNDIG1L CDCA5
GNE ST8SIA3 RTL5 CYTH1 AGK ZNF831 IDO2 CCDC91 SETDB2 ADD1 PHACTR2 PTH CARNS1 AOC3 TPRG1 DDX51 CACHD1 PNMA2 DNAJC18 IQSEC1 LYSMD1 IL9R TENT5A GPR174 USP25
CEACAM5 USP4 TRIM41 FKBP5 FAM229B GCNT1 CCDC144NL ATP7A SLC35A5 CHRNA9 PAX3 RPP30 BBOX1 ADGRG4 KCNG4 RIMBP2 C9orf72 EID1 PELI1 MUC5B RYR2 HEG1 PAPSS2 MLF1 DHRS4L2
UBE2L3 INVS ABHD15 ALOX5AP ANKRD33 SPMIP10 ZNF706 MRO AIPL1 SLC26A7 GPATCH2L ESYT2 GOLGB1 ZNF664 MAPKAPK2 DBNDD1 AKT3 PHETA2 PRKX CNDP2 IGFBP1 ZNF90 MYO7B SLC24A2 IRF2BPL
MYADML2 CD82 CXCL12 GRB7 MEIS3 RC3H1 CCDC169 ANKRD13C ADAM22 HRH1 FCRL1 NHSL3 MDH1B RASGRP3 SURF4 MYO1E TERF2 RGS12 EPN3 TLR8 MAPKAPK3 ATAD2B CRCP ZC4H2 PLCB3
CNOT6 BCAT1 SLC13A3 PFAS APOOL PARP9 CPLX4 SLC22A3 ZDHHC16 DDX60L IFT27 ERV3-1 WNT11 LOC100505549 SALL2 MATN1 PRKAB1 TSPAN31 OCLM SIRAL1 NHLH2 DGKG RPE65 NEBL GEM
ARHGEF35 DPPA5 EBF4 ARFGEF1 MTURN FXYD3 PRRX1 MCMDC2 FAM89B ALG1 UBA2 NADK2 RBM34 PRR13 ANKRD28 LY75 ADGRG5 APCDD1L MAD2L1BP KRT6C USP10 TAPBP TBX19 RIMKLA CD80
GLRA2 KCTD15 ABHD17B VANGL1 EIF4A3 IFIT5 IYD GOLPH3 TRIM32 OR7A5 HPGD GFER BLOC1S3 ZNF337 PI3 LUC7L3 ZNF81 KBTBD4 E2F7 PADI1 FIBCD1 C16orf54 ZNF587B TRIM10 CAMK2N2
DHRS9 PPIL4 PPTC7 SAXO6 SHTN1 ZSWIM1 ZNF365 MTNAP1 BORCS7 GOT2 SEMA4F RANBP3L USP31 TRAF2 UBXN2B RAB3IP SLC25A21 RET ZXDB ST3GAL5 PHKG2 DNAJA3 ZNF107 MAU2 NT5DC3
SERINC1 VWF VPS37B ECHDC1 RBM19 RBFA MKRN2 LBP VSIG4 ST6GALNAC2 CHAC1 ADGRE1 NPM1 ZNF649 HECTD3 ZNF605 EXD1 FLT1 FAM133A RTL8C TMEM53 ADAR TMEM41B FLT4 GPD1L
RDH16 PRMT5 ZC3H12B KIF17 NADK HOXA13 CAPZB KRABD3 LRRC7 NKX3-1 LLGL1 GREM1 PPP1R3F REEP2 BACE2 SNX19 PKN2 CDC42SE2 BRWD1 PTPN23 NR3C2 SELENBP1 CD84 CD8A TTPAL
EPCIP THBD KCNQ2 NEK9 SCAMP5 MET USP48 SH3GLB1 CEP43 LHFPL7 GRN PDHA1 DSN1 INCA1 MAPRE2 PTOV1 POLR1F WDR27 SERF1A SERF1B PDE7B CTTNBP2NL VCPIP1 IQCH ARMS2
FIS1 RNF24 RAPGEF2 BLTP3B RSKR AMACR
